Gene set: IMP3
Species: Homo sapiens
Database: Harmonizome dataset Pathway Commons Protein-Protein Interactions
Description: IMP3, U3 small nucleolar ribonucleoprotein. This gene encodes the human homolog of the yeast Imp3 protein. The protein localizes to the nucleoli and interacts with the U3 snoRNP complex. The protein contains an S4 domain. [provided by RefSeq, Jul 2008] (NCBI Entrez Gene Database, 55272)
Link: http://www.ncbi.nlm.nih.gov/gene/55272
Set type: interacting protein
Association: protein-protein associations from low-throughput or high-throughput protein-protein interaction data
Measurement: association by data aggregation

Genes (578):
ABCF1 ABT1 ACLY ACOT9 ADD3 AGBL1 AIFM1 AIMP1 AIMP2 AKAP1 AKAP8 ALYREF ANXA2 AP2A1 APEX1 API5 ARRB1 ASCC3 ASF1A ASPH ATAD3A ATIC ATP5F1C ATP5F1D ATP5PB
ATP5PD BCAS2 BCLAF1 BYSL C19orf53 C1QBP CAPRIN1 CAVIN1 CAVIN3 CCAR1 CCDC124 CCDC59 CCDC86 CCNDBP1 CCT2 CCT3 CCT4 CCT5 CCT6A CCT7 CCT8 CDC42 CDC5L CDK2AP1 CELF1
CENPV CHCHD1 CHLSN CIRBP CKAP4 CKAP5 CLPB CMAS CNBP CNP CPSF1 CPSF2 CPSF6 CPSF7 CPT1A CSDE1 CSNK2B CSTF2 CSTF3 CTNND1 CWF19L1 DAP3 DARS1 DAZAP1 DBR1
DDOST DDRGK1 DDX1 DDX17 DDX18 DDX21 DDX23 DDX27 DDX39B DDX3X DDX42 DDX46 DDX47 DDX5 DDX50 DDX54 DDX55 DDX56 DDX6 DHRS2 DHX15 DHX16 DHX38 DHX9 DIS3
DKC1 DNAH1 DNAJC9 DPY30 DRG1 DUS3L EED EEF1B2 EEF1D EEF1E1 EEF1G EFTUD2 EHHADH EIF2AK2 EIF2S1 EIF2S2 EIF2S3 EIF3A EIF3B EIF3C EIF3D EIF3E EIF3F EIF3G EIF3H
EIF3I EIF3K EIF3L EIF3M EIF4A1 EIF4B EIF4E EIF4G1 EIF4H EIF5B ELAVL1 EMG1 EML4 EPRS1 ERI1 ESF1 ESRP2 EWSR1 EXOSC4 EXOSC5 EXOSC6 FAM120A FAR1 FARP1 FASTKD2
FBL FEN1 FGFBP1 FHOD1 FN1 FUBP1 FUBP3 FUS FXR1 G3BP1 G3BP2 GEMIN5 GNL3 GPKOW GRB7 GRSF1 GRWD1 GTF2B GTF2E1 GTF2I GTF3C1 GTPBP1 GTPBP10 GUF1 H1-0
H1-1 H1-10 H1-2 H1-5 H3-3A H4C6 HACD3 HADHA HADHB HARS1 HARS2 HDLBP HEXIM1 HEXIM2 HKDC1 HMGB1 HMGB2 HMGB3 HNF4A HNRNPA0 HNRNPA1 HNRNPA2B1 HNRNPA3 HNRNPAB HNRNPC
HNRNPD HNRNPDL HNRNPF HNRNPH1 HNRNPH2 HNRNPH3 HNRNPK HNRNPL HNRNPLL HNRNPM HNRNPR HNRNPU HNRNPUL2 HS2ST1 HSD17B4 HSDL2 HSPA1B HSPA8 HSPA9 IARS1 IFI16 IGF2BP1 IGF2BP2 IGF2BP3 IK
ILF2 ILF3 IMPDH2 IPO4 IQGAP1 KARS1 KCTD12 KHDRBS1 KHSRP KPNA2 KPNB1 LARP1 LARP4 LARS1 LIN28B LONP1 LPXN LRPPRC LRRC47 LRRC59 LSM1 LSM14A LSM14B LSM2 LSM3
LSM6 LSM7 LUC7L LUC7L2 LUC7L3 MAP4 MAP4K4 MARCKS MARK2 MARS1 MATR3 MCM3 MCM5 ME2 METTL1 METTL16 MICU1 MOGS MORF4L2 MPG MPHOSPH10 MRM1 MRPL11 MRPL12 MRPL22
MRPL48 MRPL9 MRPS12 MRPS14 MRPS16 MRPS18B MRPS2 MRPS23 MRPS27 MRPS28 MRPS31 MRPS34 MRPS35 MRPS7 MRPS9 MTDH MTFMT MTREX MYBBP1A NAA38 NARS1 NARS2 NAT10 NCAPD3 NELFA
NELFB NELFCD NELFE NME1 NME2 NMT1 NOA1 NOC3L NOC4L NOLC1 NONO NOP14 NOP16 NOP53 NOP56 NOP9 NPM1 NSUN2 NSUN4 NUCLEOLIN NUDT21 NXF1 P4HB PABPC1 PABPN1
PBXIP1 PCBP1 PCBP2 PECR PEG10 PEG3 PES1 PGD PHF5A PIP4K2A PKP3 PLK1 PLOD1 PLRG1 PNPLA6 POLD1 POLDIP3 POLR1A POLR1C POLR1G POLR2A POLR2B POLR2C POLR2E POLR2I
POLR3A POLR3C POLR3D POLRMT POP1 POP4 POP5 PPP1CA PPP1R10 PRKCI PRKDC PRMT1 PRP4K PRPF19 PRPF3 PRPF31 PRPF4 PRPF6 PRPF8 PRRC2C PSPC1 PTBP1 PTCD3 PTRH2 PUF60
PUS1 PUS7 PYCR3 QARS RAMAC RARS1 RBBP4 RBM10 RBM12 RBM14 RBM17 RBM26 RBM3 RBM39 RBM42 RBMX RCC1 RFC1 RNF2 RNMT RPL10 RPL15 RPL17 RPL18 RPL19
RPL21 RPL22 RPL23 RPL23A RPL24 RPL26 RPL26L1 RPL27 RPL27A RPL3 RPL31 RPL32 RPL35 RPL38 RPL4 RPL5 RPL6 RPL7 RPL7A RPL8 RPLP1 RPLP2 RPN1 RPP30 RPP38
RPS10 RPS11 RPS12 RPS13 RPS14 RPS15 RPS15A RPS17 RPS18 RPS2 RPS23 RPS24 RPS25 RPS26 RPS27 RPS28 RPS29 RPS3 RPS3A RPS4X RPS4Y1 RPS6 RPS7 RPS8 RPS9
RPSA RPUSD2 RRP12 RRS1 RSL1D1 RTCA RTCB RTRAF RUVBL1 RXRB SART1 SCAF4 SERBP1 SF3A1 SF3A3 SF3B1 SF3B2 SF3B3 SF3B4 SF3B5 SFPQ SGPL1 SLC1A3 SLC25A3 SLC3A2
SLIRP SLTM SMARCC1 SMU1 SMURF2 SND1 SNRNP200 SNRNP70 SNRPA SNRPA1 SNRPB2 SNRPC SNRPD1 SNRPD2 SNRPD3 SNRPE SNU13 SOX15 SPATS2L SREK1 SRP14 SRP9 SRPRA SRPRB SRRT
SRSF1 SRSF11 SRSF2 SRSF3 SRSF4 SRSF5 SRSF6 SRSF7 SRSF9 SSB SSBP1 STAU1 STRAP STRBP SUB1 SUPV3L1 SYNCRIP TAF15 TARDBP TARS2 TCP1 TECR TFAM TFB2M TFPI
THBS1 THRAP3 THUMPD1 TIA1 TIAL1 TJP1 TJP2 TMEM109 TMEM214 TOP1 TOX4 TRIM25 TRIM28 TRIM56 TRMT112 TRMT2A TRMT6 TRMT61A TSLIG2 TSLIG3A TSLIG3B TSLIG3C TSN TSR1 TUBA1C
TUBA4A TUBB U2AF1 U2AF2 U2SURP UBA52 UBAP2L UBC UFL1 UHRF1 USP10 USP39 USP7 UTP14A UTP3 VARS2 XRCC5 XRCC6 XRN2 YBX1 ZC3H11A ZC3H15 ZC3H4 ZC3HAV1 ZCCHC3
ZFP91 ZFR ZNF787
